# Hypergranulosis

Organism: Homo sapiens
Source: DisGeNET, all sources
Class: Finding

Score 0.1 to 0.3 (16):
ALOX12B, DSG1, GJA1, GJB3, LORICRIN, ENPP1, SERPINB7, POGLUT1, ALOXE3, CARD14, AAGAB, WNT10A, SDR9C7, CERS3, PNPLA1, LIPN

UMLS: C3279547
